Organism: Homo sapiens
Source: Harmonizome
Proteins participating in complexes by manual literature curation

BMP2, CHRDL2, TWSG1 (CHL2-BMP2-TSG complex)
NFKB1, NFKBIA, RELA (IKBA-NF(kappa)Bp65-NF(kappa)Bp50 complex)
ICAM4, ITGAV, ITGB5 (ITGAV-ITGB5-ICAM4 complex)
CEBPE, E2F1, RB1 (CEBPE-E2F1-RB1 complex)
MLX, MLXIP (MondoA-Mlx complex)
CD3E, MINK1, NCK1 (Cd3e-Nck1-Mink1 complex)
COL6A3, ITGA5, ITGB3 (ITGA5-ITGB3-COL6A3 complex)
ADRB1, AKAP5, PRKACB (PRKAC-AKAP5-ADRB1 complex)
GATA1, SMARCA5 (Gata1-Snf2h complex)
ITGB1, SLC7A8 (LAT2-ITGB1 complex)
LEPR, SNX1, SNX2, SNX4 (SNX complex (SNX1a, SNX2, SNX4, LEPR))
HTT, TGM2 (TGM2-HD complex)
MAP2K1, RAF1, YWHAE (RAF1-MAP2K1-YWHAE complex)
CASP10, FADD, FAS (FAS-FADD-CASP10 complex)
EED, EZH2, RBBP4, RBBP7, SUZ12 (Polycomb repressive complex 2 (PRC2))
CDK4, CDKN2D (p19-Cdk4 complex)
DVL2, RAC1 (Dvl2-Rac complex)
MALT1 (MALT1 oligomer complex)
RFC2, RFC3, RFC4, RFC5 (RFC2-5 subcomplex)
PRMT5 (PRMT5 complex)
GAPDH, HMGB1, HMGB2, HSPA8, PDIA3 (HMGB1-HMGB2-HSC70-ERP60-GAPDH complex)
ACVR1B, ACVR2A, MAGI2, SMAD3 (ActRIIA-ActRIB-Smad3-Arip1 complex)
TRAF6 (TRAF6 oligomer complex)
MLX, MXD1 (Mlx-Mad1 complex)
HTR1A, S1PR1 (HTR1A-EDG1 complex)
CBX5, DSN1, MIS12, NSL1, PMF1, ZWINT (Mis12 centromere complex)
AP1G1, FURIN, PACS1 (AP1G1-PACS1-FURIN complex)
APBB1IP, PFN1 (RIAM-profilin complex)
AXIN1, DVL1, GSK3B (Axin-Dvl-Gsk complex)
ADIPOQ (Adiponectin homotrimer complex)

Collection: CORUM Protein Complexes
